kinase inhibitor activity
Homo sapiens, Harmonizome dataset GO Molecular Function Annotations 2015

Stops, prevents or reduces the activity of a kinase, an enzyme which catalyzes of the transfer of a phosphate group, usually from ATP, to a substrate molecule. (Gene Ontology, GO_0019210)

Link: http://amigo.geneontology.org/amigo/term/GO:0019210
Set type: molecular function

Genes (64):
- AHSG (alpha 2-HS glycoprotein)
- CAMK2N1 (calcium/calmodulin dependent protein kinase II inhibitor 1)
- CAMK2N2 (calcium/calmodulin dependent protein kinase II inhibitor 2)
- CASP3 (caspase 3)
- CDKN1A (cyclin dependent kinase inhibitor 1A)
- CDKN1B (cyclin dependent kinase inhibitor 1B)
- CDKN1C (cyclin dependent kinase inhibitor 1C)
- CDKN2A (cyclin dependent kinase inhibitor 2A)
- CDKN2B (cyclin dependent kinase inhibitor 2B)
- CDKN2C (cyclin dependent kinase inhibitor 2C)
- CDKN2D (cyclin dependent kinase inhibitor 2D)
- CEP43 (centrosomal protein 43)
- CHP1 (calcineurin like EF-hand protein 1)
- CIB1 (calcium and integrin binding 1)
- CISH (cytokine inducible SH2 containing protein)
- DNAJC3 (DnaJ heat shock protein family (Hsp40) member C3)
- DUS2 (dihydrouridine synthase 2)
- DUSP19 (dual specificity phosphatase 19)
- GMFB (glia maturation factor beta)
- GMFG (glia maturation factor gamma)
- HEXIM1 (HEXIM P-TEFb complex subunit 1)
- HEXIM2 (HEXIM P-TEFb complex subunit 2)
- HSPB1 (heat shock protein family B (small) member 1)
- HYAL2 (hyaluronidase 2)
- IBTK (inhibitor of Bruton tyrosine kinase)
- INCA1 (inhibitor of CDK, cyclin A1 interacting protein 1)
- KAT2B (lysine acetyltransferase 2B)
- LRP6 (LDL receptor related protein 6)
- MACROH2A1 (macroH2A.1 histone)
- MAPK8IP1 (mitogen-activated protein kinase 8 interacting protein 1)
- MBIP (MAP3K12 binding inhibitory protein 1)
- NCK1 (NCK adaptor protein 1)
- NPM1 (nucleophosmin 1)
- PKIA (cAMP-dependent protein kinase inhibitor alpha)
- PKIB (cAMP-dependent protein kinase inhibitor beta)
- PKIG (cAMP-dependent protein kinase inhibitor gamma)
- PPP1R1B (protein phosphatase 1 regulatory inhibitor subunit 1B)
- PRKAG2 (protein kinase AMP-activated non-catalytic subunit gamma 2)
- PRKAR1A (protein kinase cAMP-dependent type I regulatory subunit alpha)
- PRKAR1B (protein kinase cAMP-dependent type I regulatory subunit beta)
- PRKAR2A (protein kinase cAMP-dependent type II regulatory subunit alpha)
- PRKAR2B (protein kinase cAMP-dependent type II regulatory subunit beta)
- PRKRIP1 (PRKR interacting protein 1)
- RACK1 (receptor for activated C kinase 1)
- RHOH (ras homolog family member H)
- SFN (stratifin)
- SH3BP5 (SH3 domain binding protein 5)
- SOCS1 (suppressor of cytokine signaling 1)
- SOCS2 (suppressor of cytokine signaling 2)
- SOCS3 (suppressor of cytokine signaling 3)
- SOCS4 (suppressor of cytokine signaling 4)
- SOCS5 (suppressor of cytokine signaling 5)
- SOCS6 (suppressor of cytokine signaling 6)
- SOCS7 (suppressor of cytokine signaling 7)
- SPRED1 (sprouty related EVH1 domain containing 1)
- SPRED2 (sprouty related EVH1 domain containing 2)
- SPRY2 (sprouty RTK signaling antagonist 2)
- TAOK3 (TAO kinase 3)
- TESC (tescalcin)
- TRIB1 (tribbles pseudokinase 1)
- TRIB2 (tribbles pseudokinase 2)
- TRIB3 (tribbles pseudokinase 3)
- WNK1 (WNK lysine deficient protein kinase 1)
- YWHAG (tyrosine 3-monooxygenase/tryptophan 5-monooxygenase activation protein gamma)
